Disease: isolated microphthalmia 2
Species: Xenopus laevis
Database: Alliance of Genome Resources disease annotations
Description: An isolated microphthalmia characterized by autosomal recessive inheritance of bilateral profound microphthalmia without associated anomalies and with normal intelligence that has material basis in homozygous mutation in the CHX10 gene on chromosome 14q24.
Identifier: DOID:0060839
Synonyms: isolated clinical anophthalmia; MCOP2
Parent terms: is a autosomal recessive disease; is a isolated microphthalmia
Evidence codes: IEA electronic annotation

Associated genes (2):
- vsx2.L (visual system homeobox 2 L homeolog): implicated via orthology, IEA based on VSX2 (Hsa)
- vsx2.S (visual system homeobox 2 S homeolog): implicated via orthology, IEA based on VSX2 (Hsa)
